# CD14+ monocyte, Peripheral blood

Organism: Homo sapiens
Source: CellMarker 2.0
Tissue: Peripheral blood
Condition: normal

Marker genes (8):
- CD14 (CD14 molecule): experiment (PMID 32788748, 33603736, 34620862, 35172892, 35250975, 35250976)
- CD4 (CD4 molecule): experiment (PMID 35172892)
- FCGR3A (Fc gamma receptor IIIa): experiment (PMID 35250975)
- LYZ (lysozyme): experiment (PMID 32788748, 33363531, 34620862, 35250975, 35250976)
- NR4A1 (nuclear receptor subfamily 4 group A member 1): experiment (PMID 35172892)
- S100A9 (S100 calcium binding protein A9): experiment (PMID 31870423)
- SL00A8: experiment (PMID 33603736)
- SL00A9: experiment (PMID 33603736)

Cell Ontology: CL:0001054
Papers: Normalization and variance stabilization of single-cell RNA-seq data using regularized negative binomial regression. Genome biology 2019 (PMID 31870423) | Single-cell landscape of immunological responses in patients with COVID-19. Nature immunology 2020 (PMID 32788748) | Single Cell Transcriptomics Implicate Novel Monocyte and T Cell Immune Dysregulation in Sarcoidosis. Frontiers in immunology 2020 (PMID 33363531) | Single-Cell RNA Sequencing Reveals the Expansion of Cytotoxic CD11+ T Lymphocytes and a Landscape of Immune Cells in Primary Sjögren’s Syndrome. Frontiers in immunology 2021 (PMID 33603736) | Efficient and precise single-cell reference atlas mapping with Symphony. Nature communications 2021 (PMID 34620862) | Integrating single-cell sequencing data with GWAS summary statistics reveals CD16+monocytes and memory CD8+T cells involved in severe COVID-19. Genome medicine 2022 (PMID 35172892) | Increased Expression of Tim-3 Is Associated With Depletion of NKT Cells In SARS-CoV-15 Infection. Frontiers in immunology 2022 (PMID 35250975) | Single-Cell Transcriptomics Reveals Peripheral Immune Responses in Anti-Synthetase Syndrome-Associated Interstitial Lung Disease. Frontiers in immunology 2022 (PMID 35250976)
